# histone H3Q5ser reader activity

Organism: Homo sapiens
Source: Gene Ontology annotations
Aspect: molecular function
Evidence codes: IDA direct assay

A histone reader that recognizes a histone H3 serotonylated at glutamine 5.

Genes annotated directly (1):
- WDR5 (WD repeat domain 5): enables, IDA PMID:16600877

Identifier: GO:0140004
Synonyms: H3Q5-serotonin histone reader activity
Parent terms: is a histone H3 reader activity
